KLF8 (KLF transcription factor 8)
Homo sapiens, ChEA3 tissue library, lymphatic

Content: genes co-expressed with the factor in samples of this tissue

Co-expressed genes (300):
AMN1, MARF1, UBR5, FAM13B, PPFIBP2, RERE, TLR6, TMEM131, USP34, ZNF860, MARCHF1, BANK1, EFHC1, TLR7, RALGPS2, SCAF11, DERL3, NCOA3, LARGE1, FCHSD2, TRAK1, ST6GAL1, E2F5, ZNF621, DOCK11,
PARP6, ZSCAN29, ANKRD13A, STX7, ZNF439, ZNF37A, PARP15, MS4A1, PCF11, FCGR2C, UPF2, BOD1L1, FCRL1, CNTRL, SECISBP2, VPS13C, NFX1, USP48, ITSN2, FCGR2B, ZNF737, IFNLR1, SETBP1, KCNH8, SKIL,
ITPR1, SEL1L3, ZSCAN30, ZNF37BP, CDK14, ARID1B, AL354822.1, CHD2, EFCAB13, DOP1B, TUT4, USP6NL, PLEKHG1, CDK13, DEPDC5, ARHGAP24, SPG11, DENND5B, GOLGA2P5, NRIP2, ADD2, TEX35, TLR10, GPR34, TRIM38,
VPS13B, FCRL5, FBXO15, ANKHD1, MANBA, GRK3, COP1, KATNAL2, HHAT, BTBD6P1, DOP1A, ZNF33BP1, BPTF, MS4A14, ARHGAP44, EBF1, ZNF117, OR2A13P, CECR2, DNAJC10, TMEM268, ZEB2, SOD2, GRIP1, RPL21P32,
SP140, BHLHE41, N4BP2L2, ZFC3H1, USP45, ZNF107, PPP1R21, ZNF841, TSLIG2, SIPA1L3, BRD10, FGD2, MIOS, TIGD1, ZNF587P1, LPAR5, PTP4A1P3, PRKCE, ZFP37, TBC1D1, FRK, CYBB, RBM39, CD180, TNRC6A,
SNX29P1, RESF1, RUBCNL, ZNF780B, TBC1D5, AC011816.1, SLC15A2, RP11-404F10.5, CTD-2509G16.3, MTND5P5, CATSPER2, CHD7, CD19, JMJD1C, SCAF8, HLA-DOA, ZBTB20, RNPC3, CAST, CCDC69, ZNF226, GPCPD1, CCNJP2, SIDT1, PTPRO,
SMCHD1, VPS13D, NOPCHAP1, FCMR, PRDM5, POU2F1, MEF2A, CCSER1, MYCBP2, ZNF91, ATP2B1, MTATP6P23, BCL2, ZFP14, PTPN2P1, RP11-564A8.8, ZNF135, STRBP, LOC100421166, ZNF594, FCRL2, AC026348.1, CLN5, BCAS4, MAP3K1,
TNRC18P1, RBAK, ZNF572, WDFY4, CD22, ZNF395, FNBP4, RPL34P17, HLA-DQA1, RAB30, PAX5, LPP, JADE2, PAN2, ZNF577, ZNF251, MAP3K2, RP11-568G11.4, COBLL1, PRKCB, ALPK1, LRRK2, CAMK2D, HLA-DMB, ZNF253,
ZNF852, STAT6, FBXO11, INTU, NXNL2, RABEP1, ASH1L, CEP290, TFEB, MPV17L, FGF7, ATRX, CYB5R4, COL10A1, NCOA1, MICAL3, VGLL3, BRWD3, ZDHHC15, RBM41, MBD5, BLK, C7, SLC2A11, GLIPR1L1,
ICOSLG, ZNF532, ZNF506, SNAPC3, SPATA6L, SLC7A7, ZNF136, CYB5R5, RUNDC1, CTD-2245F17.3, PLXNC1, ILDR1, COL19A1, RASGRP2, CHL1, SMG1, UGT8, TNFRSF13C, RP11-876N24.1, OSBPL10, SYK, FCRLA, RBBP6, PXK, CASK,
ESR2, CSDE1, PIP5K1B, SETX, ZNF585B, NKTR, ZNF493, ZNF418, UBR4, TTC21A, KDM4C, OSBPL11, IGHM, DHTKD1, ZC3H11A, SMC6, YES1P1, IKZF3, PTBP2, AP000769.1, KATNBL1P5, INO80C, SETD5, ERO1B, IGKV2OR2-7,
IGKV2OR2-7D, ZNF441, CHD9, PPM1K, PIK3C2B, MDN1, IGHG3, RUFY1, AF196972.3, ADGB, TOP6BL, AKAP8, BTK, NTAN1P3, CCDC154, AFF1, CD37, KMT2D, CHD6, SULF1, TMEM154, LRCH3, TEP1, ZNF670-ZNF695, PDCD7
